Organism: Macaca mulatta
Source: Gene Ontology annotations
Aspect: molecular function
Evidence codes: IBA biological aspect of ancestor; IEA electronic annotation

Genes annotated directly (5):
- UNC5CL (unc-5 family C-terminal like): enables, IBA; IEA
- UNC5D: enables, IEA; IBA
- UNC5A: enables, IBA; IEA
- UNC5B: enables, IEA; IBA
- UNC5C: enables, IEA; IBA

GO term: netrin receptor activity
Combining with a netrin signal and transmitting the signal from one side of the membrane to the other to initiate a change in cell activity.
Identifier: GO:0005042
Parent terms: is a transmembrane signaling receptor activity
Child terms with annotated genes: netrin receptor activity involved in chemorepulsion (1)
